FOXO1::ELK3
Homo sapiens, Harmonizome dataset JASPAR Predicted Human Transcription Factor Targets 2025

Link: https://jaspar.elixir.no/matrix/MA1955.2
Set type: transcription factor
Association: target gene-transcription factor associations predicted using known transcription factor binding site motifs
Measurement: association by computational motif search

Genes (2500):
H4C15, NME8, SLC39A13-AS1, H3C7, CT45A8, SPRING1, RNFT2, FYCO1, TYRO3, DMTF1, KRTAP4-3, TRIM26, ISY1-RAB43, CDH24, ALG10B, CD5, SULT1C4, USF1, PLEKHA3, OR1L8, MGST1, ALPK1, MPZ, BTN2A2, H2AL3,
CD1B, STOML3, PPAN-P2RY11, KRTAP2-3, ALDOB, CEACAM21, CLEC1B, ATP5PB, H2BC4, SLC16A9, MPG, PTP4A1, SUMO4, LINC02762, HCAR2, SLC26A11, SENP8, VAMP7, CFI, BRDT, EIF3D, MAPRE2, RDH16, TERB2, REP15,
TG, MALSU1, CCDC70, CD163L1, CT45A7, MOGAT2, RNASE3, OR2T7, GHDC, SLC38A3, CLRN1, XAGE1A, FAM111A, SGPP2, KRTAP5-11, AZIN2, EGFL7, PCDHGA4, PLEKHG7, HLA-F, HCAR3, MECP2, GPR152, MT1HL1, EPCIP,
RORA, GYPE, PIK3C3, ERC2, EBF4, CASP7, MRPS18C, FILIP1, TSPO2, ERICH2, RAPGEF5, BCR, MTMR2, PITRM1, MMP12, OR5K3, BAAT, SLPI, BCHE, OR2AE1, RNASE2, ANKRD66, MESP2, ZNF266, COQ10B,
ZNF101, CASC3, MMP25, SERPINE1, LOC124905743, PARP9, OR2M7, CALHM1, NBDY, CXCL10, SLN, HECTD2, THOC3, RERG, OPTC, TGFBR1, ZNF780A, NECTIN3, XPNPEP2, SETD7, CTAGE15, PEDS1, SLC38A5, KRTAP5-7, FA2H,
TEX12, VGLL4, SCCPDH, TIRAP, SPANXA2, TAS2R46, NXT2, PGAP1, GJE1, UBE2D2, H3C13, POF1B, CACNA1A, TAS2R31, SOX4, IL17F, GRIA4, SKAP2, DET1, MED23, ENPP3, SFTPA2, NUP107, ZNF705A, MPHOSPH10,
MCEE, IL13RA2, SMTN, OGFOD1, SMIM35, SMIM30, MRAP2, OR6C70, TACR1, MAN2A2, FLG2, NDUFA2, MRGPRG, LACTBL1, MPLKIP, FRMD4A, NDUFV2, PINX1, SIRPB1, CLN3, IL37, SPATA17, CUL1, MICU1, APOBEC3B,
DUSP11, SERPINA9, PARP8, PRR32, GABBR1, C2CD4A, PLCXD1, MON2, TREML2, RAB3GAP2, IZUMO1, CP, TNN, IRAK3, SPAG11A, ASPHD2, ABRAXAS1, OXLD1, CCDC137, SYNPO2, CDH15, KMO, CNOT10, ZNF334, OR4K3,
SEPTIN7, FASN, PCDHGC5, OR4S2, PCDHB16, SPINK9, ASRGL1, PPP5C, IL3RA, CCR6, OR4F29, OR4F21, OR4F16, ANKRD37, SNX7, CABP4, JPT1, SUCLG2, CD99, CTSS, HELQ, OCSTAMP, C3AR1, GHRL, CLDN20,
TSHB, TVP23C-CDRT4, AK2, ARHGAP28, SLC38A1, GIMAP2, S100A9, SERPINB13, SELENOS, HERC2, OR1D5, TMEM107, SPEM3, ZSCAN9, SCGB1A1, GLYAT, KRTAP11-1, GSTA4, LRIT2, TP63, PIGB, CTAGE8, GLB1L3, CLDN18, MYH16,
ABCA13, TAS2R43, GRAMD2B, GPR149, IL22, PRMT6, ZNF366, CYGB, SIGLEC15, CELA2B, SLC25A2, ZNF852, H2AC11, CNTF, KRTAP3-2, ORMDL3, DBF4B, SLAMF8, PNKD, KCNMB3, ALPP, CRY2, PPRC1, PAPPA, NOX1,
FAM110A, KCNH8, ERLN, UGT3A2, DNASE2B, GTF2I, DUSP19, SLAMF1, TNFSF10, GPC6, SDR42E1, CSTA, NANOS2, IRX5, TCHHL1, OR4F15, KRTAP20-2, CSNK1G3, ARRDC4, LGALS12, DCLRE1B, S100A8, LRRC49, SMR3A, MTFMT,
TMT1B, KLK10, PCDHA2, OR8B4, MED12, NEDD9, ANTXR1, SLC13A1, OR51A4, COPS3, KRT39, SART3, AGXT, F2RL2, BROX, CNTNAP1, USF3, PLA1A, ICAM3, OR12D1, BHMT, HTR3B, MEST, GPR42, VEPH1,
SNAI2, ARL6, STX7, MVP, HYAL2, SF3B5, GPA33, RIMBP2, IQCF3, UQCRB, SLTM, GPR34, CXCL1, HOMEZ, RASSF3, NOL6, OR8K5, SRP19, PTH2R, PCDHB14, EVA1A, RSL24D1, TOM1L1, KLHL10, KRTAP29-1,
TTC36, CT45A10, GPR55, ETS1, TMSB10, LAYN, MYO1H, KIF1C-AS1, AGMO, SDR16C5, RNF169, OR4C12, GARIN4, CLNS1A, ZFHX3, NUDT21, S100PBP, DEFB115, BLM, OR56A5, RUNX2, TAL2, COG8, LCE1E, KPNA2,
POLR1D, KRTAP10-1, LYPD4, ENPP5, GALP, WDR64, CYSLTR2, KLHL18, DZIP3, CIP2A, SERPINA2, VIPR1, PSMA7, CNOT4, RBBP6, REG1B, ABI2, SPATA31A1, SPATA31A7, SPATA31A5, SPATA31A6, OR7G1, ADAP2, APCS, PCNX4,
GPRIN1, PMF1-BGLAP, IFIT2, ARL5C, CPNE1, ARHGAP11A-SCG5, BAG2, METTL21C, DDX49, MRPL24, PFKM, ARHGAP11B, SNX20, ASB5, DAO, SLC48A1, FGF1, ALKBH8, LYZ, ZNF596, CAPN13, PUS7L, CD207, TUBG2, GTF3C3,
CCDC149, PRR20E, SELENOP, THAP10, SCGB2A2, OR5AP2, RBMXL2, MIER1, DNAI4, SLC1A3, ZNF705B, SLAMF6, ZP2, EPS8L2, SOS1, MTMR9, ZNF488, PSMD7, TSBP1, ZNF564, GPR31, RPS17, HERC3, SCARB2, GPATCH2,
RTRAF, DNAJB8, MRPS21, DRAM2, OR7A5, SIRAL2, ARHGAP31, ENDOU, ZNF737, OPN1MW3, ADAMTS6, NEGR1, PRMT8, POLR1B, POLR3G, MREG, EFCAB7, PLD4, FSBP, UBXN11, GLRX3, XPO7, MUL1, TNFSF14, IGSF6,
FPR2, CSNK2A2IP, OR51I1, LY96, SRRM2, SPRR2A, TRNT1, IL5RA, COMMD3-BMI1, POLK, RABGAP1, TAAR5, PPBP, APOBEC3C, BOLA1, H2AC21, OR51V1, DEPDC1B, OR11H7, RPL13A, BLVRA, TTC29, TRAPPC14, ROBO4, ZNF483,
IRAG1, NEK7, PDCD4, ZNF160, SLC10A2, ZNF561, ZKSCAN2, FAM237B, USP26, RNASE6, HS3ST4, OR2W1, MAGED1, DNPEP, SNAP23, ZNF106, AHNAK, PILRB, HNRNPCL1, FGF20, POP5, COQ8A, ALAS2, KRTAP3-1, CYP4Z1,
OR7C1, DUSP22, SPRY3, ATOH7, ISL1, YIPF6, GTF2IRD2B, ARMC3, TUT7, RPS12, KRTAP22-1, OPN5, FANCC, TSPAN18, ISG20L2, RAB33B, TMED7, OR52B2, MSX1, MTR, THYN1, ACAD8, OR10AD1, ADAT1, LDB2,
PABPC1, HS6ST2, CORO1B, CCDC83, MRPL30, SNRPA, HTR3D, BNIP2, KRTAP6-2, RNASE7, NDUFAB1, TCEAL7, TMPRSS4, XKR7, SRGAP2, CSE1L, SIRPG, PHKB, PDHA2, CPHXL, FAM25G, NKTR, ZDHHC5, ZNF397, SCN2A,
CAMK2B, GRWD1, GKN1, CENPK, SF3B4, MYO1A, PRKAG2, KRTAP5-2, CHCHD2, GPR174, OPN1LW, PIK3C2G, TMEM109, CCL24, DHX29, XPC, OR1S2, NFILZ, DGKH, MT1G, RPS5, PARP10, TMEM35B, NRSN2, TGIF2LY,
TGIF2LX, STPG2, SMOX, TAS2R19, OR52K1, CEP85L, FCGR2B, FCGR2C, TMEM161B, ZSCAN10, CD200R1, TENT2, FPGT-TNNI3K, ZNF727, UGT3A1, LGALS3, ACSM4, SH2D3C, RBM47, FUCA2, HNF1A, KRT8, RTF2, MMP27, SFT2D1,
TEKTL1, ACAA1, ARMCX4, ZNF747, MRM1, GOT1L1, APOBEC3G, CSRP1, OR2AP1, SERPINE3, PERP, SLC25A53, MEF2C, CNPY2, FAM170A, NQO2, ZDHHC7, HTR4, GNB3, ZNF480, STEAP4, PRR23D2, FGL2, LRRC53, PICALM,
PGPEP1L, SLC26A7, SLC51A, ZDHHC19, PRSS58, DCAF8L2, GBA3, ACSL4, NUP155, ZNF83, TCEAL6, GXYLT1, TMEM121, HRCT1, OR52B4, GLRA1, TARS1, MICOS10, WFDC13, CCNT2, ATP6V0B, OR10G2, RRH, LIN52, AGAP6,
COL21A1, PLRG1, PLG, ACTBL2, OR2J1, ANXA5, OR1E2, COL5A2, EPCAM, CLTC, OR11H6, PRKD2, KRTAP4-1, GSTA3, HMBOX1, INTS9, IFT122, LY6G6F, TCP11X2, HERC4, KRT15, CDK16, B3GNT5, OR4F6, LRRC66,
KRTAP26-1, ACVR2A, DRC8, EIF3CL, BEND5, UBE2U, ZNF883, NTMT2, FCRL4, GARNL3, OR10S1, ZNF14, RIPOR2, GPR151, TUBG1, ZNF679, CD52, SNRPG, SLC35D4, STEEP1, TXLNB, AP2M1, TMEM212, MAB21L2, LUZP4,
CKLF, TK2, PARD6B, SPINT1, RAB43, VAV1, TRAM1L1, PIGBOS1, ZXDA, ZNF521, GIMAP1, GIMAP1-GIMAP5, TM4SF1, FMNL2, FOXI1, NUDT19, OR5H1, HSD17B11, DGKZ, TMEM186, BCL2L13, MYPN, GMEB1, FANCL, VSIG10L,
GRPR, CDYL, UBAC1, OR13C5, DGCR6L, TDRD15, CD2BP2, SMIM18, TAS2R50, PLPP6, OR8G5, SOX14, ARID3C, DGKB, SLC18A1, WDR41, LACC1, ASF1B, USP53, CYP7A1, SCG2, TMPRSS13, PRPS2, PTAFR, COLEC12,
NME1-NME2, NCF4, PDE4DIP, MTRFR, SPRR2F, OR2T10, HLA-DPA1, FBXL15, SCYGR6, TNFSF15, RFWD3, OR6B2, PPDPFL, SLC22A4, RPE, FNDC7, CENPS-CORT, NEK2, SAXO1, RRAGA, ZNF121, NUTM2B, NUTM2A, FGF16, TRIP11,
TMEM106B, PRL, SULF1, HJV, IRAK4, PAPLN, NFX1, ADAMTS13, TRIM49B, LHFPL1, KCNK16, SLC7A8, CCL8, OR13C2, SYT1, CFC1, ATP5ME, CEMIP2, AGAP2, GRINA, OR2T1, NAGK, UGGT1, OR5T2, DEFB1,
UCK2, TMCO1, DNAH5, KCNAB2, TRPC6, CIB3, ZNF816-ZNF321P, LZTS1, ASCL4, TNKS, SESN2, POLR1A, CD3E, NR2F1, GOSR1, ARMCX1, MAGEA11, RCSD1, DSCAM, PLGLB2, FMO4, RRN3, OR6C76, RLBP1, TUBA8,
RASSF9, LASP1, MBD3L2B, OR4P4, RBM33-DT, SPATA31G1, CNTN2, MUC20, MCTP2, MAML3, SLURP2, WDR3, LOC100996750, FDXACB1, NSMCE3, DIO2, ASB4, RPS21, GNG11, POLN, HAUS3, TAF11L7, IFT74, OR51S1, GCSAM,
BARHL2, GALNT15, BRK1, RPL36AL, ADAMTS3, CCDC15, FABP6, PARP11, EPG5, CDK1, BRIX1, OR5F1, ZNF654, NOTUM, KRTAP10-5, LINC02893, CA5A, ALDH3A2, RHD, DMRTC2, KBTBD2, GNAO1, CEP44, TTC19, ZSWIM7,
ABCB11, ZNF451, CACNA2D4, TOGARAM1, OR5D3, ZNF19, ZYG11B, FGF14, SASH1, SLC35A3, DUSP28, FKBP1C, FAM47C, TEFM, PPP1CB, EXO5, MGMT, FNDC3B, AMBRA1, SLC25A31, ENG, AUH, SLC39A1, EIF4EBP2, SLC30A10,
RPTOR, CST7, RPS4X, KRTAP6-1, MOGAT3, KRTAP2-2, PKM, PECR, RPAIN, ZNF445, EIF3F, ARHGEF7, RXFP3, OR9A2, KTI12, SLC1A4, SNRNP25, BBIP1, SLC22A15, TTF2, A2M, AGGF1, GOSR2, TAF2, SERPINI2,
FAM177B, ARHGEF9, CCDC182, PDE4D, GPR146, CCN4, PHLDB3, CCL23, DCAF4L2, TAAR6, FBXL22, ELAPOR2, RAB27B, SERPINB10, SUGCT, FPR3, KRTAP9-6, LILRB4, TAF1L, VRK1, SH3BGRL, BMP4, TMPRSS5, PTPN9, PCDHGB2,
LNPEP, CD70, ZNF345, GOLT1B, RECQL, CPAP, OR51F1, BTN3A1, MS4A7, MS4A14, PAFAH1B2, DAAM1, OR51B2, OTOR, SMIM10L2B, ANKRD44, DEFB4A, TMC8, GCA, CD83, TANK, F9, PARS2, OR5J2, STK24,
TEKT1, PIK3CG, GABRB3, LGALS9C, OR5V1, HSD3B2, GRIK5, RTCA, FHL5, LRP10, CCL5, VWA2, MLIP, CLEC18C, COMMD3, HNRNPCL3, OR52A1, YY1, NUMB, RPTN, FCRL5, TXNIP, KRT23, DUXB, OR2A4,
LRRCC1, TMEM168, L1TD1, PIGV, TSPAN8, RNF43, ISL2, FEN1, H2BC12L, CCDC127, APOH, HSD3B1, OR6C2, KRTAP16-1, UGT2B28, OR52R1, SHCBP1, STPG1, IL27, APOBR, DYSF, PAPSS1, KCNK15, CARD6, KCTD18,
TIGD1, EIF4E2, PAGE2B, IL9R, CCDC120, TMEM69, GPBP1L1, TEDDM1, GATM, AFG2B, HIF1AN, SMIM7, RNF215, AGXT2, TCP1, FBRS, ALDH1L1, KCNMB1, COA6, LPGAT1, SSR3, UBTFL1, PDE1C, MRPL13, POLR2J3,
PIGU, ASIC2, TUBGCP5, BMPR2, DMAP1, TOMT, LMNTD1, GLYATL3, SAMD11, SEMA3E, CD226, SLC35F6, CENPA, AGPAT1, CEPT1, SUMF2, NT5E, PPOX, ZNF251, GJA10, RBM25, MRPL37, UGT1A6, XG, P2RX1,
SFI1, ZBTB35, OR12D2, GSR, VCY1B, RAB9B, P2RY8, DCTN2, PCDH12, TAAR1, TMEM123, HTR3E, FKTN, HTR1A, ANKRD20A1, TBCK, LPIN3, HMGCR, MRPL43, GFRA2, CPEB4, PPP1R2, VTA1, LCE3B, SLFN12,
ITGA2B, MAN2A1, IGFLR1, SUN3, ZNF582, PCDHA9, PATL2, B2M, RGL4, CNTN5, SPAG1, DERL3, FICD, ZWINT, AUP1, HTRA2, ZNF676, OR13F1, METTL17, EXOC3L1, SEMA4A, UGT2B7, FNDC3A, PCSK9, LRRK2,
SNX31, COPE, TOMM20L, SLC30A4, NPIPB6, KCNC3, SMC4, OR52K2, OR4C6, RUMY4, SPAST, OR1G1, AFF3, ZNF3, GIMAP8, PIP5K1B, ZNF296, ATP13A1, ASCL1, FGFBP1, OR6A2, NCOA4, PKMYT1, DBNDD2, FMO3,
KRTAP27-1, TBXT, GDPD4, TAFAZZIN, POLA2, SDE2, XCL1, THUMPD3, APOF, CST9L, GLYR1, TTLL6, CRTAM, OPCML, IFNA16, LILRA6, PDAP1, PHF14, SPATA24, ALDH6A1, BTBD10, NTAN1, PANK3, CLCA1, KRTAP10-11,
UGT2B10, SCYGR10, VRTN, ABCD4, ARPP19, HAO1, CREB3L2, WWOX, SEMG2, EFCAB13, LAMTOR1, OSTC, AMBN, ANAPC16, TMC1, DIAPH1, RCAN1, TET2, MARK2, PDSS2, CFAP73, DNASE1L3, FGFBP2, SSU72, PRAMEF8,
TGFA, LAMC2, TM6SF1, FMR1, S100A7, FNDC9, VPS41, RNF150, OAZ2, SEMA6D, PCDHB12, RCC2, TRIM11, MYH7, BDKRB1, ZNF367, TMEM94, KLHL34, GSTT2B, EIPR1, GPRASP1, CASP4, ZP4, RINL, TIGAR,
CRYZL1, RPS6, TRO, PTTG2, PCDHB10, DPM3, EXOC1, SPATA31D4, SPATA31D3, ADPGK, FCGR3B, UBA7, DPH2, CDC42SE2, SLC34A1, PRAME, SCYGR8, TRIM39, ACTG2, PCP4L1, HLA-A, NCKAP1L, TMEM8B, ATOSA, SCN8A,
PRKAG3, DYTN, TBATA, APOBEC3D, MGAT4A, SNORC, PDE6B, NAIP, ETF1, SET, GLRA3, ECSIT, SLC9A7, TAF7, LCK, MAGEB6B, DHX8, RXFP1, TIMM23, TIMM23B, OR2T27, ASS1, SAMD13, FAM236C, GSN,
CYP4B1, LCE7A, POTEF, OLFML2A, SCYGR5, BUB1B-PAK6, FBXW10B, GPX1, TRMT2B, SPIRE2, BTN3A3, ERAP2, PLAC1, SLX4IP, ZNF99, AREG, MYH3, SMARCC1, TTR, GTPBP8, STARD6, APOBEC3F, RSPH4A, CCDC179, LBHD1,
GTF2E1, SPACA3, SLC23A1, TNFRSF10B, CDKN2AIP, PCDHB2, UFD1, ZNF550, KRTAP3-3, CRLF2, TM2D1, PODXL, RPIA, EIF2AK3, COX17, UBE2H, RTN4, FBXO48, KRTAP25-1, TDRD5, PMEPA1, STK31, MTREX, REEP3, SLC6A11,
GNL3, KNOP1, ZFP91, PLPPR1, TMEM192, UAP1L1, B3GNT6, MILR1, YEATS4, ATP2B4, PDE8A, MDFIC, ANP32D, PCDHA7, DAZAP2, ARMC8, TBC1D19, KLHDC1, FOLH1, LRRC4C, VSTM2B, GPD2, KRTAP19-8, TNFAIP6, MLKL,
NAPG, SLC25A35, LSM6, UFM1, MAT1A, TSNARE1, RHEX, RHEBL1, CORO7-PAM16, ANG, KLHL36, MIURF, TMEM202, EPDR1, REG4, VIM, ING1, BANP, CNOT6, SHC4, CNOT1, OTUD1, ACOD1, ANKRD49, MRE11,
BRINP3, TAS2R38, CEP192, BLOC1S5, SURF1, TRIM22, MLST8, GRAPL, RIPK1, STRADB, ARHGAP32, KBTBD11, CLDN23, KIAA2012, OR5H2, ARL16, HGS, HERPUD2, ANGPTL7, TEX19, MRPL1, MTERF3, GRK6, PLEKHG1, KRTAP9-2,
ACTR2, FXYD6-FXYD2, CENPVL1, SCIN, POLR2K, APEX1, OSGEP, XRN2, GRXCR2, OR7A17, GPSM2, KCTD15, OR6S1, RALYL, MINDY4, ZWILCH, RAD51AP1, SLAIN2, CARMIL1, PMS2, AIMP2, SYNPR, ITM2C, METTL25B, CD81,
GEMIN7, DDX53, PNISR, TRMT10B, SIRT4, TTF1, LCE4A, RAB10, PAPOLA, ZNF700, TCEAL2, GAL3ST4, ZNF559-ZNF177, MEI4, SMIM15, NADSYN1, RELL1, TTI1, RPRD1B, FLRT3, CHPT1, ABHD16B, CHL1, GAR1, TRIP4,
PCLAF, PMM1, CRYBA1, ZDHHC6, ZNF674, CKLF-CMTM1, PCDH17, SMIM26, TIMD4, LIAS, RPL9, FOXD4L1, CLTCL1, SEC22C, SYK, ADRA1B, ZFP3, PLPPR4, IL18RAP, MYOF, ATN1, SCRN3, CIRSR, DENND6A, VLDLR,
MSRB2, ZNF22, TFIP11, ZC3H4, SIRPB2, TDRD7, PCDHA11, SYNDIG1L, RTF1, KBTBD8, N4BP2L2, ZNF213, TAF1D, MED17, RMI1, RANBP17, TNFAIP3, YTHDC1, TMPRSS11B, ANKK1, CHCHD3, TRIR, NUDT22, LY75-CD302, ATP13A4,
CHAMP1, RTL1, SLC27A5, SH2D1A, BMP2, SPIDR, LARP1B, CFAP91, OR4M2B, TMEM220, SULT1C3, AHRR, SIGLEC12, SELENOM, NUP54, H3-7, NTPCR, LSMEM1, PCGF6, RAB27A, OR2J3, OR2H1, OR11A1, PLCB1, ABI3BP,
MUSK, GRIA2, SCYGR4, MBD3L5, SRSF5, PLA2G4A, SMIM13, SDF2, SPAG6, PRXL2C, ZNF559, TNFRSF10A, CPT2, CAPN11, ARIH2, TENM3, SLC25A38, DUSP21, GPR63, KCNN1, MAGEC1, NPEPPS, SNRNP27, CSRNP3, ECSCR,
CHRM5, CAMK2A, HSPB7, WRAP53, MYZAP, SEZ6L, MARVELD1, OR10A6, SLC16A12, ZNF140, PKD2L2, FAM90A17, FAM90A16, FAM90A9, FAM90A8, FAM90A18, TMPRSS3, OR4K1, SLC22A1, ADORA1, ENTHD1, TBC1D31, OR6X1, CR1, SPOUT1,
ABHD5, HAS2, TRAK2, RPL15, KRTAP10-6, RNPEP, KRTAP5-3, PRR9, BABAM1, KLRC4-KLRK1, HRH2, EPX, SEPTIN14, TRIM13, PTRH1, RPLP0, KDM4A, OR5W2, ZNF682, PAGE2, IDNK, PPP3CB, GTF2A2, ATP8A2, CHST11,
SPINK6, GXYLT2, GRM3, CT45A5, CPNE6, ATAT1, RPS15A, ZCCHC18, PRRT1, SNRPD2, QPCTL, GBP7, TXNDC12, CCDC81, SHROOM3, ZSCAN30, TNIP3, PALD1, MMP7, RAET1L, OR1D2, BPIFC, SPATA31A3, KRTAP4-4, ZNF845,
AIF1, OR52H1, OR56A1, DORIP1, ICE2, ZMAT3, NKD2, CDR2L, GAS2, GSX1, FUT6, SLC16A3, TIGIT, LINC02610, NMI, HBE1, OR51B5, HBG2, MRGPRF, OR2L13, HNRNPA0, RPL41, KCNRG, WDR5B, SCD5,
ANKRD22, GRK3, NPIPB13, ZKSCAN4, ZNF763, SCAMP4, B3GLCT, TSC22D2, RBPJL, DENR, OR11H1, OR11H12, PPM1D, KLHL9, MSANTD3, NID1, DEFB119, PMEL, CCL17, LAMA4, SACK1A, MSH2, VPS52, RPS18, NEIL1,
GCLC, ISCU, FAM90A15, FAM90A20, FAM90A5, FAM90A13, FAM90A14, CHERP, HPRT1, MOCOS, SNAPC3, NFKBID, CBLL1, HACL2, CKMT2, SPNS1, OR2T5, ADAMTS14, DNAAF4, NMUR2, NLRP4, PLCE1, LRP12, FAM174B, DEFB132,
ZNHIT1, FAM180B, OR5B17, GPR21, RGSL1, CPNE2, CLN5, IBTK, SPANXN1, TNNI3, BTLA, FOLR2, OR2S2, TM2D3, TAGAP, CAPZA3, PLCZ1, OR9G4, TCOF1, PAPOLG, IL26, AHSP, ZNF816, HTR1B, SPATA16,
PCDHA13, GDE1, ALG12, SLC8A2, OR5T3, ENTPD6, AMY1B, SLITRK6, SMNDC1, SLA2, FAM90A3, KXD1, GSG1, CHTOP, BICDL1, PARPBP, NUP37, IL17RA, MSN, DCTN3, PAFAH1B1, ZNF189, OSGEPL1, NUP58, EHBP1,
SHISA5, HLA-DOA, LCN9, OR13C9, SETD1A, SLC6A1, IER5, PCDHGB6, TMEM39B, PPID, CTSL, ITGA2, WASH8P, NAA15, ANKRD40CL, MLANA, ABCB9, ERVFRD-1, GMNN, COL13A1, AKR1C1, LILRB1, PECAM1, FBXL19, TMEM52,
XKR9, PTRH2, GOLGA6L7, CLEC10A, KCNE2, PLCXD2, PDXDC1, MAGED4, KRTAP7-1, PADI3, DAD1, GBP2, SCUBE2, FSIP2, SLK, MTNR1A, ZNF800, DNAAF3, ZNF836, PTGES2, ZNF324, PRRX1, ZNF184, PDGFD, LNX2,
SERPINB8, MYL6, EHF, LY6S-AS1, RCOR3, DNAJC5B, UBE2T, TRIM64, SIRT1, ZNF90, HMHB1, DPH5, SH3BGRL2, TBC1D3I, BMS1, HMGB1, RNASEH1, MYL5, DEFB105B, FEM1C, JKAMP, L3HYPDH, MS4A6E, CSAG2, MIER3,
ROS1, CDPF1, OR1N1, STK40, H2AZ2, BCCIP, FOXN1, NME7, BLZF1, TGM3, KHNYN, PTPN7, METTL6, GDAP2, COQ4, TRUB2, CSNK2A2, RORC, SCN3A, PARP14, IPO8, PRR15, APOM, RNF14, ATP6V0A1,
SHOX, ANGEL2, AOX1, ADGRA2, PNLDC1, MST1R, NUGGC, ASF1A, MED31, SPMIP8, XRCC1, TTC5, HAPLN4, OR10G6, PKIA, ELMO2, RGS18, PBLD, FETUB, ACP4, YJU2, NCEH1, ZNF837, BRS3, MGME1,
PRSS50, USP40, OR4K17, LHFPL3, ABCB1, TCEAL9, IFNB1, ABCA6, CELSR2, BTF3L4, KRTAP21-1, KRT12, KIT, TRIOBP, TIPARP, UNC45B, DEFB105A, OR10A4, TMEM61, BDH2, SLC43A1, TAS2R7, FRG2C, PLAA, ELOF1,
SVOPL, TAF13, CRISP1, BUB1, NCLN, PDHX, MBTPS2, NR1D2, MBD4, SLC10A1, CSP2, SGCZ, MSTN, PYHIN1, RAB38, OR7G3, MPL, RGL2, RAI14, CCNI, GALNT18, PPWD1, CCDC50, TGFB2, SHBG,
ETV6, IFNA8, DEUP1, OAZ1, RBM19, DSPP, PTCD3, SUGP1, DCAF17, USP15, EPPIN, EPPIN-WFDC6, RETREG2, APBA2, GRAMD1A, ADAMTS19, LRRC55, CLDN8, COLEC11, SLC17A4, BHMT2, MIX23, ARMCX5, SYBU, MAGEH1,
CYRIB, VEGFD, OR7D2, SRFBP1, TCP11L2, PSMD12, SOCS4, H2BW2, RPS6KA2, ADAM10, POU2AF2, VN1R4, SLC13A4, NFKBIZ, GOLGA1, KRTAP4-9, ARTN, GATA4, MDFIC2, CPTP, INTS11, TAS2R41, CCDC141, E2F6, KIF9,
INKA2, PEMT, KRT78, TTBK1, SERINC3, AP1M2, CHMP4B, MAGEF1, MATR3, HELLS, FCF1, AREL1, TEX261, RASSF4, DIDO1, GLRX5, XKR3, LDHD, LURAP1L, PGM2, PMCH, SLC25A17, ZNF320, SPANXB1, CYTIP,
ZNF92, ZFP90, SPPL2A, ACOT1, TFB1M, ITLN1, ENPP7, STIM2, TICRR, RPGRIP1, PCDHGA12, KRTAP10-8, STAB2, SEMA3A, ZNF626, RPL29, OR1N2, SLIT2, APOBEC3A_B, PSMB8, SPATA31C1, PCDHGB7, CATSPERB, PIK3R3, ADAM29,
VPS51, CATSPERH, ADAM15, SLC25A47, HLA-DRB1, TTC9, RNF2, GEMIN4, SPATA25, SH3TC2, SERINC1, PKN2, CYP4A22, KCNV1, FAM162A, AMACR, PAMR1, MBTD1, UTP18, ADAM21, COX16, SYNJ2BP, SYNJ2BP-COX16, ZNF30, SIX6,
NT5C3B, REXO2, MAP7D3, TUT1, CEP164, KRTAP20-3, SLC41A3, ANGPT1, FAM209B, DIRAS2, TMEM131L, KIF24, MAGI1, OAZ3, TAS2R40, PLD3, TRIM59, GUCA1ANB-GUCA1A, ARHGAP42, GJC3, DDX56, UFL1, ATL1, SCN1A, C1QTNF3,
MAPKAPK3, TMEM164, KCNJ6, USP30, KAT2B, SENP7, SARNP, SLC35E3, FAM184A, AP1AR, BUB1B, OR4D2, ZNF595, ACAP1, TBR1, ZNF577, LDHA, ALOXE3, IFT140, CRAMP1, PARP12, ARFIP1, ZNF706, CMBL, DEFB4B,
ZNF45, HIVEP2, DLGAP5, PRDX1, PCDHA5, ZNF599, TBC1D32, CEP41, MRPS7, NCF1, CPZ, UBALD2, NPY4R2, SPANXN4, SEC24D, C1S, BZW1, ZNF835, BMX, WASL, RPL36A-HNRNPH2, BTK, RPL36A, ADO, BSPRY,
MUC22, GLRB, FDX2, PMPCB, OR52N5, STIMATE, STIMATE-MUSTN1, DNALI1, AAK1, H2AC19, PABPC4L, CMTM2, DNM2, FAM240A, CHRNA5, IL34, HOMER2, RAMAC, OR2T2, IL12B, CFH, ZNF865, CNTN6, SNX11, C4BPB,
OOSP4A, AAR2, OR13H1, GLTP, OVCH1, DBT, SDR9C7, MINDY3, RETNLB, TIMM17A, TRIM61, SLC44A3, SLC9A4, SAGE1, MC3R, NANOS3, SULT1A1, RBM46, ADAD2, INCA1, CUTA, SCN4A, GZF1, APPL2, RXFP4,
FAM32A, AIDA, POLR3K, ISG20, TNFRSF11B, H2BC12, OR10V1, AKT2, ALG1L2, FBRSL1, CDC37L1, BBS2, MINDY4B, COMMD8, HSPBP1, S100A10, LRP3, MYOZ1, CENATAC, CUEDC2, OR10J5, MRPL49, FAU, ZNF660, PRDX5,
FAM24B, AP4E1, TM4SF5, DDOST, GABPB1, DYNLRB2, TBP, CABYR, GDF6, OR11H2, IL12RB1, CSF3R, ARHGDIB, COL6A3, KLRC2, RLIM, NTS, OR7E24, OVCH2, ERVH48-1, RANBP1, CALM1, CD36, CHST4, ZNF223,
SPARC, PDZD11, HNRNPA3, TEX53, CKS1B, HSD17B8, PLK2, EIF4EBP3, FIP1L1, XCL2, NLRP7, MOV10L1, ABCG2, OR2B2, ENPP1, ARHGAP12, QSOX2, EREG, KANSL3, FER1L5, A1BG, OR10D3, SGPP1, TAX1BP1, SMIM31,
HEPACAM2, OR1E1, LIPT2-AS1, CCL20, OTULINL, ICOS, TECTB, ZNF208, ATP6V0D1, QKI, ZNF527, EMB, SLC19A2, MFAP1, RHBDL2, LYG2, IQCF2, TNK1, TDRKH, TPD52L2, CACHD1, KRT7, SNX12, SUPT7L, CNTNAP4,
CTNNBIP1, CRYGS, CKAP2L, SFXN5, OR5D14, ATP6V1G3, UQCRC2, PSME1, PDE4C, MKI67, TPTE2, LSM14A, ACTR10, GPR82, KRTAP9-4, ZDHHC13, IGF2BP3, TRAF5, ARHGEF18, HSPB8, MAGEB5, PYURF, PIGY, ANKRD42, HDGF,
MCEMP1, OR2AK2, RFPL4B, ZNF407, CXCL8, GYS2, GSTCD, KRTAP13-4, PTP4A2, CST11, GLIPR1, GPBAR1, LIPM, CABS1, TDRD3, HMGXB3, FCN1, CSN1S1, COX14, HOXC4, SEMA3D, TRIM5, OR56A3, SIGLEC1, ADH1B,
C1QBP, OR10W1, PSG6, VIPAS39, CSDE1, TSPAN10, IL10, ITLN2, ZNF518A, RIOK2, RGS14, CMTM7, IL13RA1, ZSWIM2, CASP1, IL19, MNDA, BIN3, OR4D9, SORBS2, SNX2, PTK2, UBL7, RCAN3, NUDCD1,
RAG2, DOCK2, ANGPTL8, DBR1, KLRB1, ULK1, AGBL2, CHGA, CEP83, CNBD1, OPA3, HIVEP1, ASXL2, CCDC80, IBA57, DNAJC12, LTN1, PAX4, P2RY14, KLK13, PCDHA4, SEC24B, SYT12, OR51A7, PLA2G12B,
NXPE1, PSMA5, P2RX3, PALM, EYA3, CLK3, TCIM, STRIT1, FAM228A, TINAG, PI15, PSMF1, BZW2, CLEC5A, CEP135, UBE2B, CDKL3, ENPP2, TYSND1, KRTAP4-11, FAM110B, ABHD16A, FBXL7, SMIM23, MARK1,
SLC9B1, TOMM40, GDF3, KCND2, TMEM100, SLC2A12, RFXAP, LTA4H, IL2RG, PRPF3, PDGFC, OR13J1, R3HCC1, LGALS4, ITGB4, DNAJC13, MYL10, EPB41, VCX2, EPN3, GABRG2, DIAPH2, S100A14, OR51B4, KCNA10,
DCX, BBS1, ZNF761, OR14I1, RNF168, RHPN1, MYL4, ACAP2, VSTM1, GTF2F1, PRR27, LIX1, PLAC8, FCER2, ARID2, RAB5C, LYRM7, DSCAML1, MAT2B, GABRR3, CMC4, ATP2C1, IKBKB, CCDC169, CCDC169-SOHLH2,
ZNF396, GART, APPBP2, SON, PTPN4, SMIM3, KRABD2, CPAMD8, CSTPP1, TMEM258, FADS2, FCER1A, CLEC12A, CD1C, FBXO38, BIRC6, COG4, TWF1, MAP3K13, GABRA2, MBNL2, PPIAL4E, NEK4, FTHL17, SERPINA5
